Set: P5.p hermaphrodite(WBbt:0008121)
Species: Caenorhabditis elegans
Database: WormEnrichr library Anatomic Associations WormBase 2018
Set type: genes associated with an anatomical structure

Genes (68):
alg-1, alx-1, apr-1, atg-4.1, bar-1, cdf-1, ceh-20, cki-1, cki-2, dab-1, daf-12, ddb-1, dep-1, dpy-22, dre-1, ect-2, egl-17, egl-18, eor-1, eor-2, eps-8, evl-20, gon-14, lag-2, let-23,
let-418, let-502, let-60, let-7, let-765, lin-11, lin-12, lin-25, lin-31, lin-35, lin-36, lin-39, lin-4, lin-53, lip-1, mir-48, mir-61, mir-84, nhr-25, osm-11, pak-1, plx-1, pry-1, puf-8, ref-2,
sel-1, sel-2, sel-8, sem-4, sem-5, set-1, set-16, set-2, smo-1, smp-1, sop-3, sur-2, sur-5, trr-1, unc-62, vav-1, vrk-1, wdr-5.1
